Relations of Homo sapiens C20orf141 in curated interaction databases, through Pathway Commons

C20orf141 interacts with APOE (IntAct) [PMID 32814053]; ATF2 (BIND) [PMID 15546613]; ATXN1 (IntAct) [PMID 32814053]; CCDC12 (BioGRID) [PMID 33961781]; CREBBP (BIND) [PMID 15616580]; E2F1 (BIND) [PMID 10766737, 11799067]; E2F2 (BIND) [PMID 10766737]; E2F3 (BIND) [PMID 10766737]; E2F4 (BIND) [PMID 10766737, 11799067, 15525513, 15782160]; ELP3 (BIND) [PMID 15616580]; ENDOD1 (BioGRID) [PMID 33961781]; ERBB2 (BIND) [PMID 15380516]; FUNDC2 (BioGRID) [PMID 33961781]; H3-3A (BIND) [PMID 15616580]; H3-3B (BIND) [PMID 15616580]; HTT (IntAct) [PMID 32814053]; IFI35 (BIND) [PMID 15380516]; IL17F (BioGRID) [PMID 33961781]; JPH3 (IntAct) [PMID 32814053]; JUN (BIND) [PMID 15546613]; LMNA (BioGRID) [PMID 24623722]; POLR2A (BIND) [PMID 15899964]; RBL2 (BIND) [PMID 10766737, 15525513]; REEP5 (BioGRID) [PMID 33961781]; REEP6 (BioGRID) [PMID 33961781].
C20orf141 interacts with SMARCA4 (BIND) [PMID 15616580]; TAF1 (BIND) [PMID 15899964]; TNNC2 (BioGRID) [PMID 33961781]; ZDHHC17 (IntAct/BioGRID) [PMID 24705354].